syndromic intellectual disability
Mus musculus, Alliance of Genome Resources disease annotations

An intellectual disability that is characterized by the presence of associated medical and behavioral sign and symptoms.

Identifier: DOID:0050888
Parent terms: is a intellectual disability
Child terms with annotated genes: syndromic X-linked intellectual disability (77); Pan-Chung-Bellen syndrome (1); Fliedner-Zweier syndrome (1); desmosterolosis (1); Ferguson-Bonni neurodevelopmental syndrome (1); impaired intellectual development and distinctive facial features with or without cardiac defects (1); neurodevelopmental disorder with midbrain and hindbrain malformations (1); developmental delay and seizures with or without movement abnormalities (1); intellectual developmental disorder with ocular anomalies and distinctive facial features (2); intellectual disability-severe speech delay-mild dysmorphism syndrome (1); Pitt-Hopkins-like syndrome 2 (1); mega-corpus-callosum syndrome with cerebellar hypoplasia and cortical malformations (1); Kaufman oculocerebrofacial syndrome (1); Bosch-Boonstra-Schaaf optic atrophy syndrome (1); Tatton-Brown-Rahman syndrome (1); Martsolf Syndrome (1)
Evidence codes: IEA electronic annotation; TAS traceable author statement

Associated genes (43):
- Dot1l (DOT1 like histone lysine methyltransferase): implicated via orthology, IEA based on DOT1L (Hsa), gpp (Dme)
- Trappc6b (trafficking protein particle complex 6B): implicated via orthology, IEA based on trappc6b (Dre)
- Agap1 (ArfGAP with GTPase domain, ankyrin repeat and PH domain 1): implicated via orthology, IEA based on CenG1A (Dme)
- Pdzd8 (PDZ domain containing 8): implicated via orthology, IEA based on Pdzd8 (Dme)
- Mrtfb (myocardin related transcription factor B): implicated via orthology, IEA based on MRTFB (Hsa), Mrtf (Dme)
- Auts2 (autism susceptibility candidate 2): implicated via orthology, IEA based on auts2a (Dre)
- Ube2b (ubiquitin-conjugating enzyme E2B): implicated via orthology, IEA based on Ubc6 (Dme)
- Dyrk1b (dual-specificity tyrosine phosphorylation regulated kinase 1b): implicated via orthology, IEA based on mnb (Dme)
- U2af2 (U2 small nuclear ribonucleoprotein auxiliary factor (U2AF) 2): implicated via orthology, IEA based on U2af50 (Dme)
- Zmynd8 (zinc finger, MYND-type containing 8): implicated via orthology, IEA based on Zmynd8 (Dme)
- Psmd11 (proteasome (prosome, macropain) 26S subunit, non-ATPase, 11): implicated via orthology, IEA based on Rpn6 (Dme)
- Brpf1 (bromodomain and PHD finger containing, 1): implicated, TAS (Brpf1<tm1c(EUCOMM)Wtsi>) PMID:27939640; TAS (Brpf1<tm1d(EUCOMM)Wtsi>) PMID:27939640
- Agap2 (ArfGAP with GTPase domain, ankyrin repeat and PH domain 2): implicated via orthology, IEA based on CenG1A (Dme)
- Trappc4 (trafficking protein particle complex 4): implicated via orthology, IEA based on TRS23 (Sce)
- Mrtfa (myocardin related transcription factor A): implicated via orthology, IEA based on Mrtf (Dme)
- Upf1 (UPF1 RNA helicase and ATPase): implicated via orthology, IEA based on Upf1 (Dme)
- Ykt6 (YKT6 v-SNARE homolog (S. cerevisiae)): implicated via orthology, IEA based on Ykt6 (Dme)
- Kdm5c (lysine demethylase 5C): implicated via orthology, IEA based on Kdm5 (Dme)
- Cc2d1b (coiled-coil and C2 domain containing 1B): implicated via orthology, IEA based on l(2)gd1 (Dme)
- Ube2a (ubiquitin-conjugating enzyme E2A): implicated via orthology, IEA based on Ubc6 (Dme)
- Kdm5b (lysine demethylase 5B): implicated via orthology, IEA based on Kdm5 (Dme)
- Gtpbp2 (GTP binding protein 2): implicated via orthology, IEA based on Gtpbp2 (Dme)
- Nsun6 (NOL1/NOP2/Sun domain family member 6): implicated via orthology, IEA based on Nsun6 (Dme)
- Unc79 (unc-79 homolog): implicated via orthology, IEA based on unc79 (Dme)
- Gabbr2 (gamma-aminobutyric acid type B receptor subunit 2): implicated via orthology, IEA based on GABBR2 (Hsa)
- Kdm5d (lysine demethylase 5D): implicated via orthology, IEA based on Kdm5 (Dme)
- Psmc3 (proteasome (prosome, macropain) 26S subunit, ATPase 3): implicated via orthology, IEA based on Rpt5 (Dme)
- Dyrk1a (dual-specificity tyrosine phosphorylation regulated kinase 1a): implicated via orthology, IEA based on mnb (Dme)
- Prpf19 (pre-mRNA processing factor 19): implicated via orthology, IEA based on PRPF19 (Hsa), Prp19 (Dme)
- Pcgf2 (polycomb group ring finger 2): implicated via orthology, IEA based on PCGF2 (Hsa)
- Ep400 (E1A binding protein p400): implicated via orthology, IEA based on dom (Dme)
- Ezh1 (enhancer of zeste 1 polycomb repressive complex 2 subunit): implicated via orthology, IEA based on E(z) (Dme)
- Fry (FRY microtubule binding protein): implicated via orthology, IEA based on fry (Dme)
- Kdm5a (lysine demethylase 5A): implicated via orthology, IEA based on Kdm5 (Dme)
- Tmem208 (transmembrane protein 208): implicated via orthology, IEA based on TMEM208 (Hsa), Tmem208 (Dme)
- Srcap (Snf2-related CREBBP activator protein): implicated via orthology, IEA based on dom (Dme)
- Ophn1 (oligophrenin 1): implicated, TAS (Ophn1<tm1Bill>) PMID:17728457
- Agap3 (ArfGAP with GTPase domain, ankyrin repeat and PH domain 3): implicated via orthology, IEA based on CenG1A (Dme)
- Myocd (myocardin): implicated via orthology, IEA based on Mrtf (Dme)
- Cc2d1a (coiled-coil and C2 domain containing 1A): implicated via orthology, IEA based on l(2)gd1 (Dme)
- Fryl (FRY like transcription coactivator): implicated via orthology, IEA based on fry (Dme)
- Ezh2 (enhancer of zeste 2 polycomb repressive complex 2 subunit): implicated via orthology, IEA based on E(z) (Dme)
- Gabarap (gamma-aminobutyric acid receptor associated protein): implicated via orthology, IEA based on Atg8a (Dme)

Further genes annotated to more specific terms (86):
Aff2, Anapc7, Ap1s2, Arhgap10, Arhgap26, Arhgap42, Arhgef2, Arx, Atp6ap2, Atrx, Cask, Clcn4, Cnksr2, Csnk1a1, Csnk1d, Csnk1e, Cul4b, Ddx3x, Dhcr24, Dhdds, Dnmt3a, Eif2s3x, Eif2s3y, Fam50a, Fgd1,
Fgd2, Fgd3, Fgd4, Fgd6, Foxp1, Glra2, Gm7324, Gria3, Hdac8, Hnrnph2, Hs6st2, Hsd17b10, Huwe1, Igbp1, Iqsec2, Kdm7a, Las1l, Mast1, Mecp2, Med12, Med13l, Msl3, Msl3l2, Mtss1, Mtss2,
Nkap, Nono, Nr2f1, Nrxn1, Phf2, Phf6, Phf8, Pitx2, Pola1, Pqbp1, Prps1, Prps1l3, Prpsap1, Prpsap2, Rab39b, Rab3gap2, Rbmx, Rbmxl1, Rlim, Rpl10, Rpl10l, Scaf4, Slc9a6, Slc9a7, Sms,
Stag2, Taf1, Thoc2, Thoc2l, Ube3b, Upf3b, Usp9x, Wnk3, Zc4h2, Zdhhc9, Zfx
